Relations of Homo sapiens PYGB in curated interaction databases, through Pathway Commons

PYGB interacts with ABCE1 (BioGRID) [PMID 35831314]; ACLY (BioGRID) [PMID 26344197, 35831314]; ACTG1 (BioGRID) [PMID 35831314]; ACTN1 (BioGRID/HPRD) [PMID 12211109]; AGL (BioGRID) [PMID 33961781]; AGR2 (BioGRID) [PMID 30575818]; ALDH1B1 (BioGRID) [PMID 35831314]; ALDH9A1 (BioGRID) [PMID 35831314]; AP1G1 (BioGRID) [PMID 35831314]; APBB1 (IntAct) [PMID 24284412]; ARHGAP24 (BioGRID) [PMID 36168627]; ARL6IP6 (BioGRID) [PMID 26186194]; ARMT1 (BioGRID) [PMID 26344197]; AXL (IntAct/BioGRID) [PMID 35384245]; BIN3 (IntAct/BioGRID) [PMID 28514442]; BRD4 (BioGRID) [PMID 32416067]; BTF3 (BioGRID) [PMID 33644029]; C9orf78 (BioGRID) [PMID 35241646]; CAND1 (IntAct/BioGRID) [PMID 21145461]; CAP1 (BioGRID) [PMID 35831314]; CATSPERE (BioGRID) [PMID 33961781]; CCNL2 (BioGRID) [PMID 26186194]; CCP110 (IntAct) [PMID 35709258]; CD69 (IntAct/BioGRID) [PMID 28514442]; CDC42BPA (BioGRID) [PMID 35831314].
PYGB interacts with CDHR3 (BioGRID) [PMID 33961781]; CDK7 (BioGRID) [PMID 36042349]; CERS2 (BioGRID) [PMID 33961781]; CFTR (IntAct/BioGRID) [PMID 26618866, 36012204]; CLTC (BioGRID) [PMID 35831314]; COMT (BioGRID) [PMID 35831314]; COP1 (BioGRID) [PMID 37689310]; CPNE1 (BioGRID) [PMID 22939629]; CUL2 (BioGRID) [PMID 21145461]; CUL3 (BioGRID) [PMID 35831314]; CYP1A1 (IntAct/BioGRID) [PMID 26186194, 28514442]; DDRGK1 (BioGRID) [PMID 32807901]; DDX1 (BioGRID) [PMID 35831314]; DDX17 (BioGRID) [PMID 35831314]; DDX6 (BioGRID) [PMID 35831314]; DPF3 (BioGRID) [PMID 35945219]; EEF1A1 (BioGRID) [PMID 35831314]; ELAVL1 (BioGRID) [PMID 35831314]; EMC1 (BioGRID) [PMID 27342126]; EMC2 (BioGRID) [PMID 27342126]; EPM2A (BioGRID) [PMID 33961781]; EZH2 (BioGRID) [PMID 36517590]; FANCD2 (BioGRID) [PMID 31180492]; FGB (IntAct/BioGRID) [PMID 28514442]; FH (BioGRID) [PMID 22863883].
PYGB interacts with FKBP5 (IntAct/BioGRID) [PMID 30021884, 35271311]; FLT1 (IntAct/BioGRID) [PMID 35384245]; FLT3 (IntAct/BioGRID) [PMID 35384245]; FOXK1 (BioGRID) [PMID 35831314]; FSD1 (BioGRID) [PMID 26186194]; FYB1 (BioGRID) [PMID 33961781]; GAPDH (BioGRID) [PMID 35831314]; GBE1 (BioGRID) [PMID 26344197]; GJB7 (IntAct/BioGRID) [PMID 28514442]; GNB2 (BioGRID) [PMID 37689310]; GPRASP2 (BioGRID) [PMID 33961781]; GYG1 (BioGRID) [PMID 33961781]; GYG2 (BioGRID) [PMID 33961781]; GYS1 (BioGRID) [PMID 33961781]; H1-2 (BioGRID) [PMID 35831314]; HMGN2 (IntAct/BioGRID) [PMID 28514442]; HNRNPA2B1 (BioGRID) [PMID 35831314]; HNRNPAB (BioGRID) [PMID 35831314]; HNRNPD (BioGRID) [PMID 35831314]; HSD17B3 (BioGRID) [PMID 26186194]; HSPA1A (BioGRID) [PMID 32687490]; HSPA1B (BioGRID) [PMID 32687490]; HSPA5 (BioGRID) [PMID 36042349]; HSPA7 (BioGRID) [PMID 32687490]; HSPA8 (BioGRID) [PMID 32687490].
PYGB interacts with HSPB8 (IntAct/BioGRID) [PMID 32707033]; KIF24 (BioGRID) [PMID 33961781]; LATS1 (BioGRID) [PMID 35941108]; LIMD1 (BioGRID) [PMID 22863883]; LIN37 (BioGRID) [PMID 26186194]; LRRK2 (IntAct) [PMID 24725412, 31046837]; MAPT (IntAct) [PMID 35063084]; MCM2 (BioGRID) [PMID 25963833]; MCM5 (BioGRID) [PMID 25963833]; MLH1 (BioGRID) [PMID 17148452]; MMGT1 (BioGRID) [PMID 27342126]; MYC (BioGRID) [PMID 29467282, 35013218]; MYCN (BioGRID) [PMID 35013218]; NAXE (BioGRID) [PMID 26344197]; NDST3 (BioGRID) [PMID 33961781]; NPM1 (BioGRID) [PMID 23402259]; NTF3 (IntAct/BioGRID) [PMID 26186194, 28514442]; NTRK1 (BioGRID) [PMID 25921289]; OGFOD1 (BioGRID) [PMID 22863883]; PBDC1 (BioGRID) [PMID 35831314]; PCNA (IntAct) [PMID 26030842]; PDE6B (BioGRID) [PMID 33961781]; PDGFRB (IntAct/BioGRID) [PMID 35384245]; PFKL (BioGRID) [PMID 26344197]; PITRM1 (BioGRID) [PMID 35831314].
PYGB interacts with PLCG1 (BioGRID) [PMID 22863883]; PLEKHA4 (BioGRID) [PMID 31091453]; PLOD1 (BioGRID) [PMID 35831314]; PLOD2 (BioGRID) [PMID 35831314]; PMS1 (IntAct/BioGRID) [PMID 28514442]; PPP1R3B (IntAct/BioGRID) [PMID 32296183, 33961781]; PPP1R3D (BioGRID) [PMID 33961781]; PPP1R3F (BioGRID) [PMID 33961781]; PRKAB2 (IntAct/BioGRID) [PMID 28514442]; PRKCD (BioGRID) [PMID 35831314]; PRKN (BioGRID) [PMID 35256949, 35509820]; PRNP (IntAct/BioGRID) [PMID 29791485]; PSMB2 (BioGRID) [PMID 22939629]; PYGL (IntAct/BioGRID) [PMID 25416956, 25910212, 32296183, 33961781]; PYGM (IntAct/BioGRID) [PMID 32296183, 33961781]; RARA (BioGRID) [PMID 23402259]; REST (BioGRID) [PMID 27976729]; RIC8A (BioGRID) [PMID 22863883]; SENP3 (BioGRID) [PMID 26511642]; SIAH1 (IntAct/BioGRID) [PMID 25416956]; SIRT7 (BioGRID) [PMID 22586326]; SKI (BioGRID) [PMID 25670202]; SKIC8 (BioGRID) [PMID 22863883]; SNRNP70 (BioGRID) [PMID 29802200]; SSBP1 (BioGRID) [PMID 35831314].
PYGB interacts with STBD1 (IntAct/BioGRID) [PMID 26186194, 28514442, 33961781]; SUGP1 (BioGRID) [PMID 33961781]; TEX101 (IntAct/BioGRID) [PMID 30097533]; THOP1 (BioGRID) [PMID 35831314]; TMA16 (IntAct/BioGRID) [PMID 28514442]; TMEM185A (BioGRID) [PMID 26186194]; TOP3B (BioGRID) [PMID 35748872]; TRIM25 (BioGRID) [PMID 35831314]; TRIM31 (BioGRID) [PMID 34650049]; TRIM37 (BioGRID) [PMID 33194618]; TRIM67 (BioGRID) [PMID 36215168]; TXNRD1 (BioGRID) [PMID 35831314]; UBA6 (BioGRID) [PMID 22863883]; UBC (BioGRID) [PMID 33141564]; UBR7 (BioGRID) [PMID 22863883]; UCHL1 (BioGRID) [PMID 32606430]; UFL1 (BioGRID) [PMID 32807901]; USP45 (BioGRID) [PMID 19615732]; USP53 (BioGRID) [PMID 35654790]; VCP (BioGRID) [PMID 35562734]; VIRMA (BioGRID) [PMID 29507755]; WARS1 (BioGRID) [PMID 35831314]; XPNPEP1 (BioGRID) [PMID 22863883]; ZFP41 (IntAct/BioGRID) [PMID 26186194, 28514442, 33961781]; ZRANB1 (BioGRID) [PMID 35944360].